Organism: Escherichia coli K-12 MG1655
Source: iModulonDB, dataset precise1k
Method: independent component analysis of an RNA expression compendium
Expression variance explained: 0.28%

Member genes:
- leuD (b0071): 3-isopropylmalate dehydratase subunit LeuD [Amino acid transport and metabolism]
- leuC (b0072): 3-isopropylmalate dehydratase subunit LeuC [Amino acid transport and metabolism]
- leuB (b0073): 3-isopropylmalate dehydrogenase [Energy production and conversion]
- leuA (b0074): 2-isopropylmalate synthase [Amino acid transport and metabolism]
- ilvN (b3670): acetohydroxy acid synthase I subunit IlvN [Amino acid transport and metabolism]

iModulon: Leucine iModulon
Regulator: LeuO and Leu-tRNA and ppGpp
Function: Leucine biosynthesis
Category: Uncharacterized
Overlap with the known regulon: precision 80%, recall 100%
